# ZNF441 (zinc finger protein 441)

Organism: Homo sapiens
Source: ChEA3 tissue library, colon
Content: genes co-expressed with the factor in samples of this tissue

Co-expressed genes (300):
ZNF555, TRIM13, THUMPD1, CHMP1B2P, CCDC127, CEP162, ZNF674, RICTOR, DAAM1, CEP44, AP3B2, KIAA0825, PDZD9, FBXO24, ZNF136, FER, DTWD1, FNTA, KANSL1L, EFCAB5, APLF, CLASP2, ZYG11B, ANGEL2, PIK3C3,
ZC3H6, TOR1AIP2, CCDC91, TMEM106B, APPBP2, CCDC163, ZNF557, FNIP1, PDE12, FAM76A, PUS7L, GPALPP1, DBT, PAPOLG, MYO9A, ZNF200, ZNF37A, ZNF37BP, RUFY2, ZNF566, SECISBP2L, BTBD8, ZNF780A, TIGD1, ZNF430,
SLC30A4, DNAL1, ZNF780B, FBXL20, METTL6, PDCD6IPP2, ZNF791, CDC20B, FBXL4, NFX1, TERF1, RAB21, ZNF432, LDHAL6A, RP11-453N18.1, ETFBKMT, USP6, ICA1L, AP4S1, ZNF234, ZNF542P, THAP6, INTS6, ALG10B, GVQW1,
KCNB1, DUSP19, LCLAT1, SHQ1, ABRAXAS1, RP11-9J18.1, ZNF124, TMEM116, AC000367.1, AMN1, TRAPPC6B, HYCC2, METTL8, ZNF619, ZNF333, CHRM5, GPR137C, KRABD2, DDX6, CPLANE1, CCDC171, STK3, ZNF480, ZNF605, CCDC148,
CEP135, PRDM5, ZNF624, B3GALNT2, SLC25A30, CEP97, PGBD2, EVI5, POLK, KRABD5, ZNF470, ABCA6, ERVW-1, DDHD1, SPATA6L, FAM151B, SCART1, IGFL4, CCDC144BP, KLHL24, TEX9, ASPA, KCTD18, ZNF493, TTC34,
DGKE, ZNF17, YAF2, ZNF620, VCPIP1, LYRM7, PPP5D1P, TTL, MACROD2, TPH2, IFT38, MAGI2, ZNF540, ZNF471, ZNF571, NRDE2, NEGR1, MORC3, CLN5, AVL9, EFCAB3, TOGARAM1, EPPIN, WHAMMP3, POU5F2,
MPPED2, CYP20A1, C2orf92, FGF13, ANKRD20A19P, RBM28, ZNF714, UNC80, ANKRD18B, CPSF2, SLFN12L, AC008072.1, AP002962.1, ZNF548, CYP46A1, ULK2, MPHOSPH9, AKR1B15, RP11-455G16.1, ZBTB37, CTCFL, EIF4E, MED28, PLEKHA5, FAXC,
ZNF776, KLHL28, GUSBP1, DNAI7, DHX8, SLC22A25, ZNF286B, CFL1P1, TRAPPC3L, DNAH7, DMAC2L, SPTLC3, ZNF419, DNAH12, CCDC30, ZNF250, NTRK3, REV3L, CCDC169, ZNF844, MOSPD2, EFCAB6, ZNF559, HTRA4, RO60,
ZNF630, ZNF562, KCNMB3, FBXO15, ANKRD20A3P, MIGA1, ZNF717, BEND6, RPL3L, CRPPA, CACNB4, COX18, CTD-2554C21.2, FAAP24, DNAH2, ABCA9, CA5B, DELEC1, ZC3H14, KIR3DX1, XRCC2, ZNF626, LRGUK, BPIFC, WDR7,
WDR17, NXNL2, FAR2P1, ZNF812P, CCDC144A, SCN11A, ZNF568, CEP126, WFDC11, RNF115, LNPEP, KLRD1, VIRMA, ZNF891, HOOK3, PLEKHM3, SYN3, CBR4, ZNF570, APOL4, RP11-484L7.2, NWD1, MYO16, NEB, RASAL2,
RAD9B, BCO2, ADAM32, ZNF445, AQR, CFAP251, FAM47E, RP5-1063M23.3, SLC1A6, CFAP69, ADAMTS16, KRT18P59, TBC1D7, SLC35A5, KIN, SCAND2P, SRD5A1, SULT1C5P, TMC2, ZNF121, ANKRD30A, KCNV1, TYW5, ATP6V0A2, MEIOC,
DOCK7, SCRG1, KLF8, WNK3, ARIH1, C12orf60, CCDC144CP, TEX35, LINC02898, RPS4XP5, EXOSC6, OLA1P3, ZNF621, CTD-2206N4.4, FAM228B, NOPCHAP1, RGSL1, ZBTB43, LRCH3, MAP3K15, UNC13C, L3MBTL4, TOGARAM2, CNTNAP4, ZFP14
